# Fas signaling pathway (GO:0036337)

Organism: Homo sapiens
Source: miEAA, GO Annotations indirect mature

microRNAs (19):
hsa-miR-504-5p, hsa-miR-598-3p, hsa-miR-17-5p, hsa-miR-146a-5p, hsa-miR-18a-5p, hsa-miR-23a-3p, hsa-miR-98-5p, hsa-miR-196b-5p, hsa-miR-320a-3p, hsa-miR-106b-5p, hsa-miR-19b-3p, hsa-miR-106a-5p, hsa-miR-330-3p, hsa-miR-92a-1-5p, hsa-miR-21-5p, hsa-miR-210-3p, hsa-miR-19a-3p, hsa-miR-133b, hsa-miR-92a-2-5p
